# Transcription-coupled NER (TC-NER)

Organism: Homo sapiens
Source: Harmonizome dataset Reactome Pathways 2014
Set type: pathway

Genes (45):
- POLD1 (DNA polymerase delta 1, catalytic subunit)
- POLR2E (RNA polymerase II, I and III subunit E)
- PCNA (proliferating cell nuclear antigen)
- POLR2J (RNA polymerase II subunit J)
- LIG1 (DNA ligase 1)
- POLR2H (RNA polymerase II, I and III subunit H)
- RFC5 (replication factor C subunit 5)
- GTF2H3 (general transcription factor IIH subunit 3)
- RFC1 (replication factor C subunit 1)
- ERCC8 (ERCC excision repair 8, CSA ubiquitin ligase complex subunit)
- CCNH (cyclin H)
- APEX1 (apurinic/apyrimidinic endodeoxyribonuclease 1)
- ERCC2 (ERCC excision repair 2, TFIIH core complex helicase subunit)
- POLR2A (RNA polymerase II subunit A)
- POLR2G (RNA polymerase II subunit G)
- POLD2 (DNA polymerase delta 2, accessory subunit)
- RPA3 (replication protein A3)
- GTF2H2 (general transcription factor IIH subunit 2)
- CDK7 (cyclin dependent kinase 7)
- RFC2 (replication factor C subunit 2)
- ERCC1 (ERCC excision repair 1, endonuclease non-catalytic subunit)
- POLD4 (DNA polymerase delta 4, accessory subunit)
- ERCC3 (ERCC excision repair 3, TFIIH core complex helicase subunit)
- XAB2 (XPA binding protein 2)
- POLR2L (RNA polymerase II, I and III subunit L)
- POLR2F (RNA polymerase II, I and III subunit F)
- POLR2I (RNA polymerase II subunit I)
- MNAT1 (MNAT1 component of CDK activating kinase)
- TCEA1 (transcription elongation factor A1)
- POLR2K (RNA polymerase II, I and III subunit K)
- POLE2 (DNA polymerase epsilon 2, accessory subunit)
- POLE (DNA polymerase epsilon, catalytic subunit)
- RFC3 (replication factor C subunit 3)
- ERCC4 (ERCC excision repair 4, endonuclease catalytic subunit)
- ERCC6 (ERCC excision repair 6, chromatin remodeling factor)
- RFC4 (replication factor C subunit 4)
- RPA1 (replication protein A1)
- ERCC5 (ERCC excision repair 5, endonuclease)
- GTF2H1 (general transcription factor IIH subunit 1)
- POLR2C (RNA polymerase II subunit C)
- POLR2D (RNA polymerase II subunit D)
- RPA2 (replication protein A2)
- POLR2B (RNA polymerase II subunit B)
- GTF2H4 (general transcription factor IIH subunit 4)
- POLD3 (DNA polymerase delta 3, accessory subunit)
